Organism: Homo sapiens
Source: ChEA3 tissue library, skin
Content: genes co-expressed with the factor in samples of this tissue

Co-expressed genes (300):
GNB1, PPP1R18, GSK3A, TMEM184B, SRC, DLST, SLC9A1, MAPKAPK2, MGAT4B, ZFAND3, PLXNB2, RAB5C, CNOT3, CANT1, TPD52L2, ZNF777, BCL9L, SCAF1, CHTF8, UBE2Z, PI4K2A, GNAI2, PPP2R5B, RELA, GRINA,
ELF4, ZBTB45, NFE2L1, CIZ1, VPS37C, RAB35, HSF1, FLII, ATXN2L, RAB1B, RAB11FIP5, ZNF653, CDK16, PVR, ZNF865, ARHGDIA, CAPNS1, VAV2, YKT6, VASP, CRTC2, ATXN7L3, UBA1, KLC2, ATN1,
MAPK7, SLC52A2, TMED9, CLPTM1, NDST1, P4HB, SZRD1, CLSTN1, RXRB, SYVN1, GNB2, PYGO2, GRN, ISY1-RAB43, TLE5, KLF16, HNRNPUL2-BSCL2, LAMP1, FZR1, TFE3, SEC61A1, CD151, TSSK6, MAP7D1, BCL2L1,
WASF2, LRP10, GBF1, MMP14, LRRC59, GNA11, SLC1A5, CSNK1D, AARS1, MYH9, G6PD, QSOX1, CTDNEP1, ERGIC1, ECE1, FGFRL1, RP1-130H16.18, RIC8A, BAG6, PFN1, WIZ, NFKBIL1, TSSK5P, AP2A1, MAPKAP1,
AC006449.1, AC006449.2, LRRC73, CHMP4B, WDTC1, CAPN1, CORO1B, ASB1, TRIM25, AKT1S1, PIK3R2, FAM168B, PPP6R1, ZC3H3, NMT1, HIRA, CDC42EP1, ZNF787, GNAS, UBE2I, ACTN4, ERF, KCTD17, GTF2H4, SORBS3,
NOMO1, NELFB, CHPF, SEC16A, ZNF598, ARHGEF2, ZDHHC5, MARK4, HOMER3, SHC1, BCAR1, PRKACA, MAPK11, PLCD3, FKBP8, RIPOR1, MFN2, RP11-989E6.13, RBM42, HGS, CDIPT, TMEM63B, SHMT2, ATP6V0C, AP3D1,
PACS1, LONP1, FAM120A, MICALL1, UBAP1, ZER1, NCSTN, AGRN, TSSK1B, ACTN1, GPC1, RAD23A, PKM, SCYL1, SESN2, INF2, EVI5L, STX5, SLC3A2, PTPN23, PPDPF, UBN1, KIRREL1, RALY, ARF3,
AP2B1, CAMTA2, ELK1, SLC16A13, RAB11B, RAI1, MAFG, TAGLN2, REXO1, SERINC2, RP11-603B24.2, SDF4, UPF1, CLPTM1L, WRNIP1, SHKBP1, LMF2, TGFB1, FPGS, APP, OTUD5, LDLRAP1, CAPN2, PRRC2A, IRAK1,
RPL28, MED16, GARS1, SELENON, SNX33, DAPK3, TRAF7, SLC16A3, SLC75A1, ATP2A2, SLC7A5, CIC, FAM219A, PCK2, TNFRSF1A, HSD17B1P1, MEF2D, NUCB1, SHISA5, CARM1, CNOT12, CALM3, ITGA3, GIT1, FBRS,
POLDIP2, SART1, SMG6, SEC24C, MYO1C, DAB2IP, STEAP3, BTBD2, EXT2, PPP1R9B, GNA12, GANAB, CDC42BPB, JOSD1, ZBTB22, PITPNM1, ATF4, HDGF, LRFN4, GNL1, IMPDH1, F8A3, ZC3H7B, LEMD2, SSH3,
AKT1, TESK1, SNAPC2, ZNF282, HSFX1, MAF1, CHMP1A, SREBF2, MLLT1, STRN4, MARS1, NSMF, TNFRSF10B, PTPA, ARHGEF18, SF3A1, POLDIP3, NRBP1, HNRNPUL2, FURIN, TNFAIP1, RP11-343C2.11, RGP1, RFNG, ZYX,
TRIP10, FLNA, TADA3, PORCN, AJUBA, MID1IP1, NCOR2, BSG, ASCC2, STARD3, DNAJC5, TSC22D4, TSPAN17, TNIP1, MSN, TMEM250, ANKRD11, PXN, SHARPIN, ANKRD52, ATF6B, CDK9, GDI1, ZNF205, SLC12A4

Transcription factor: ZNF319 (zinc finger protein 319)
